# Alzheimer's disease 9

Organism: Homo sapiens
Source: Rat Genome Database disease ontology annotations
Evidence codes: EXP inferred from experiment; IAGP association of genotype and phenotype

An Alzheimer's disease that has material basis in heterozygous mutation in the ABCA7 gene on chromosome 19p13.3.

Genes annotated directly (2):
- ABCA7 (ATP binding cassette subfamily A member 7): EXP from CTD; IAGP from ClinVar; IAGP from ClinVar PMID:25741868; 3 more | susceptibility, IAGP from OMIM
- SORL1 (sortilin related receptor 1): IAGP from ClinVar PMID:28789839

Identifier: DOID:0111364
Synonyms: ABCA7-related condition; AD9; Alzheimer's disease 9, late onset; Alzheimer disease 9; Alzheimer disease 9, late-onset
Parent terms: is a autosomal dominant disease; is a Alzheimer's disease
